Gene set: Negative Regulation of Heterotypic Cell-Cell Adhesion (GO:0034115)
Species: Homo sapiens
Database: Enrichr library GO Biological Process 2026
Set type: genes annotated to a Gene Ontology biological process
Resource: http://www.geneontology.org/

Genes (9):
ADIPOQ APOA1 IL10 IL1RN KLF4 MAP2K5 MAPK7 MYADM WNK1
